Organism: Saccharomyces cerevisiae S288C
Source: Saccharomyces Genome Database phenotype annotations

Genes whose perturbation gives this phenotype (17):
- MSS11 (Mss11p): null, classical genetics, nitrogen starvation medium (SLAD), weak alcohol-induced filamentous growth defect PMID:10637301
- SKN7 (kinase-regulated stress-responsive transcription factor SKN7): null, classical genetics, nitrogen starvation medium (SLAD), weak alcohol-induced filamentous growth defect PMID:10637301
- STE11 (mitogen-activated protein kinase kinase kinase STE11): null, classical genetics, nitrogen starvation medium (SLAD), strong alcohol-induced filamentous growth defect PMID:10637301
- GPA2 (guanine nucleotide-binding protein subunit alpha): null, classical genetics, nitrogen starvation medium (SLAD), weak alcohol-induced filamentous growth defect PMID:10637301
- MEP3 (ammonium permease MEP3): null, classical genetics, nitrogen starvation medium (SLAD), weak alcohol-induced filamentous growth defect PMID:10637301
- MEP1 (ammonium permease MEP1): null, classical genetics, nitrogen starvation medium (SLAD), weak alcohol-induced filamentous growth defect PMID:10637301
- HMI1 (ATP-dependent 3'-5' DNA helicase): unspecified, large-scale survey, nitrogen starvation medium (SLAD), alcohol-induced filamentous growth defect PMID:10637301
- MRP21 (mitochondrial 37S ribosomal protein bS21m MRP21): unspecified, large-scale survey, nitrogen starvation medium (SLAD), alcohol-induced filamentous growth defect PMID:10637301
- STE7 (mitogen-activated protein kinase kinase STE7): null, classical genetics, nitrogen starvation medium (SLAD), strong alcohol-induced filamentous growth defect PMID:10637301
- MEP2 (ammonium permease MEP2): null, classical genetics, nitrogen starvation medium (SLAD), weak alcohol-induced filamentous growth defect PMID:10637301
- STE12 (homeodomain family transcription factor STE12): null, classical genetics, nitrogen starvation medium (SLAD), strong alcohol-induced filamentous growth defect PMID:10637301
- FLO8 (pseudo): null, classical genetics, nitrogen starvation medium (SLAD), weak alcohol-induced filamentous growth defect PMID:10637301
- MSN1 (Msn1p): null, classical genetics, nitrogen starvation medium (SLAD), weak alcohol-induced filamentous growth defect PMID:10637301
- FLO11 (Flo11p): null, classical genetics, nitrogen starvation medium (SLAD), weak alcohol-induced filamentous growth defect PMID:10637301
- ASH1 (DNA-binding transcription repressor ASH1): null, classical genetics, nitrogen starvation medium (SLAD), weak alcohol-induced filamentous growth defect PMID:10637301
- GPR1 (Gpr1p): null, classical genetics, nitrogen starvation medium (SLAD), weak alcohol-induced filamentous growth defect PMID:10637301
- FIG1 (Fig1p): unspecified, large-scale survey, nitrogen starvation medium (SLAD), alcohol-induced filamentous growth defect PMID:10637301

Phenotype: filamentous growth: decreased (butan-1-ol)
Parent terms: is a filamentous growth: decreased
